Organism: Mus musculus
Source: MSigDB 2026.2.Mm, Mammalian Phenotype Ontology

Members (297):
4930463O16Rik, Acrbp, Actl7b, Adam7, Adcy10, Adgb, Adgrg2, Agbl5, Agfg1, Ahr, Akap3, Akap4, Ap1g1, Arl2bp, Arl6, Armc12, Armc2, Arsa, Atat1, Atp1a4, AU040320, Baz1a, Bbof1, Bbs1, Bbs2,
Bbs4, Bbs5, Bbs7, Bcorl1, Best1, Bmi1, Brdt, Brwd1, Bscl2, C2cd6, Cabcoco1, Cabs1, Cabyr, Cadm1, Camk4, Capza3, Cby3, Ccdc146, Ccdc159, Ccdc178, Ccdc181, Ccdc183, Ccdc188, Ccdc34, Ccdc38,
Ccdc42, Ccdc62, Ccdc63, Ccnyl1, Cct6b, Cdc14a, Cdk16, Cep128, Cep131, Cep70, Cep72, Cep78, Cetn1, Cfap119, Cfap157, Cfap206, Cfap43, Cfap44, Cfap47, Cfap52, Cfap53, Cfap54, Cfap57, Cfap58, Cfap61,
Cfap65, Cfap69, Cfap70, Cfap91, Cfap97d1, Cibar1, Clip1, Cmtm4, Cnbd2, Cnot7, Cox7b2, Csnk2a2, Ct55, Cul4a, Cyp17a1, Dcaf17, Dcun1d1, Ddhd1, Dlec1, Dnaaf6rt, Dnah10, Dnah17, Dnah2, Dnah3, Dnah8,
Dnali1, Dnhd1, Dpcd, Dpy19l2, Drc1, Drc7, Dynlt2a1, Dynlt2b, Dzip1, Efcab9, Egr4, Emc10, Enkd1, Eno4, Entpd5, Esr1, Fam170a, Fam50b, Fbxo24, Fhl5, Fkbp4, Foxi1, Foxj1, Foxn1, Fshr,
Fsip1, Fsip2, Fyn, Galnt3, Ggnbp1, Gk2, Gmcl1, Gnrhr, Golga2, Golga3, Gopc, Gorasp2, Gpx4, Grid2, Gsk3a, Gt(ROSA)26Sor, Guf1, Gykl1, Hadh, Henmt1, Herc4, Hipk4, Hmga2, Hoatz, Hook1,
Ica1l, Ido1, Ift56, Ing2, Iqcg, Iqch, Iqub, Irgc, Katnal2, Katnb1, Kcng4, Kpna2, Kpna4, Krt19, Lancl1, Lcn8, Lrguk, Lrp8, Lrrc23, Lrrc46, Lrrc56, Lztfl1, Meig1, Mff, Mfsd14a,
Misfa, Mkks, Mkrn2, Mns1, Morn2, Mtmr14, Mycbpap, Ncoa5, Nectin2, Neurl1a, Nme5, Npc1, Nphp1, Nsun7, Nup210l, Oaz3, Oca2, Odf1, Odf2, Odf4, Osbp2, Pdcl2, Pfn3, Pfn4, Pick1,
Pip5k1a, Pla2g3, Pmfbp1, Pms2, Poc1b, Ppp1cc, Ppp3cc, Ppp3r2, Prm2, Prnd, Prss21, Prss50, Prss55, Qki, Qrich2, Rabl2, Rfx2, Rimbp3, Rnf133, Ros1, Rpl39l, Rsph1, Rsph6a, Rxrb, Sec23ip,
Selenop, Septin12, Septin4, Sgms1, Sirt1, Slc22a14, Slc26a8, Slc9a8, Slirp, Smap2, Spaca1, Spag11a, Spag16, Spag17, Spag4, Spag6l, Spata16, Spata20, Spata33, Spata6, Spatc1l, Spef2, Spem2, Spink2, Spmap2,
Stk33, Styxl1, Sun3, Sun5, Sypl1, Taf7l, Taldo1, Tbc1d21, Tcte1, Tekt2, Tekt3, Tekt4, Tent5c, Tex44, Tex46, Tex50, Tmem138, Tmem217, Tmem225, Tmem232, Tmf1, Tmprss12, Tnp1, Tnp2, Tpgs1,
Tpte, Trim41, Tsks, Tssk3, Tssk4, Ttc21a, Ttc29, Ttc6, Ttll1, Ttll5, Ttll9, Tulp2, Tysnd1, Ube2b, Vdac3, Vps13a, Wfs1, Xpo4, Zdhhc19, Zfp42, Zfy2, Zpbp

Set: MP_ABNORMAL_SPERM_FLAGELLUM_MORPHOLOGY
any structural anomaly of the whiplike posterior filiform portion of the spermatozoon composed of a number of cytoskeletal elements whose proper assembly is critical for sperm motility; the mammalian flagellum is structurally divided into four major parts: the connecting piece, the midpiece, the principal piece, and the end piece
Exact source: MP:0008892
